Gene list: polyol biosynthetic process
Species: Homo sapiens
Database: Harmonizome dataset GO Biological Process Annotations 2023
Description: The chemical reactions and pathways resulting in the formation of a polyol, any alcohol containing three or more hydroxyl groups attached to saturated carbon atoms. (Gene Ontology, GO_0046173)
Link: http://amigo.geneontology.org/amigo/term/GO_0046173
Set type: biological process
Association: gene-biological process associations from curated gene annotations
Measurement: association by literature curation

Genes (16):
- ITPKB (inositol-trisphosphate 3-kinase B)
- ACER3 (alkaline ceramidase 3)
- IP6K1 (inositol hexakisphosphate kinase 1)
- PPIP5K1 (diphosphoinositol pentakisphosphate kinase 1)
- CYP27A1 (cytochrome P450 family 27 subfamily A member 1)
- ITPKC (inositol-trisphosphate 3-kinase C)
- ISYNA1 (inositol-3-phosphate synthase 1)
- CYP27B1 (cytochrome P450 family 27 subfamily B member 1)
- IP6K3 (inositol hexakisphosphate kinase 3)
- ITPKA (inositol-trisphosphate 3-kinase A)
- PPIP5K2 (diphosphoinositol pentakisphosphate kinase 2)
- FGF2 (fibroblast growth factor 2)
- CYP2R1 (cytochrome P450 family 2 subfamily R member 1)
- IP6K2 (inositol hexakisphosphate kinase 2)
- IPPK (inositol-pentakisphosphate 2-kinase)
- IPMK (inositol polyphosphate multikinase)
